Disease: intermittent claudication
Species: Xenopus tropicalis
Database: Alliance of Genome Resources disease annotations
Description: A symptom complex characterized by pain and weakness in SKELETAL MUSCLE group associated with exercise, such as leg pain and weakness brought on by walking. Such muscle limpness disappears after a brief rest and is often relates to arterial STENOSIS; muscle ISCHEMIA; and accumulation of LACTATE.
Identifier: DOID:3669
Synonyms: Charcot's syndrome; intermittent vascular claudication
Parent terms: is a arteriosclerosis; is a Signs and Symptoms
Evidence codes: IEA electronic annotation

Associated genes (9):
- agxt2 (alanine--glyoxylate aminotransferase 2): implicated via orthology, IEA based on AGXT2 (Hsa)
- bad (BCL2 associated agonist of cell death): marker via orthology, IEA based on Bad (Rno)
- bak1 (BCL2 antagonist/killer 1): marker via orthology, IEA based on Bak1 (Rno)
- bax (BCL2-associated X protein): marker via orthology, IEA based on Bax (Rno)
- casp3.2 (caspase 3, gene 2): implicated via orthology, IEA based on Casp3 (Rno)
- eif3e (eukaryotic translation initiation factor 3 subunit E): implicated via orthology, IEA based on Eif3e (Rno)
- epas1 (endothelial PAS domain protein 1): implicated via orthology, IEA based on Epas1 (Rno)
- mdm2 (MDM2 proto-oncogene): marker via orthology, IEA based on Mdm2 (Rno)
- sirt2 (sirtuin 2): marker via orthology, IEA based on Sirt2 (Rno)
